mmu-miR-873b
Mus musculus, DIANA-TarBase v9

Targets supported by HITS-CLIP (3):
- Ccne2 (cyclin E2)
- Ddx3y (DEAD box helicase 3, Y-linked)
- Prrc2c (proline-rich coiled-coil 2C)
